# GO0097150 neuronal stem cell maintenance

Organism: Rattus norvegicus
Source: miEAA, miRWalk GO mature

microRNAs (1):
- rno-miR-34a-5p
